# phosphoribosylamine-glycine ligase activity (GO:0004637)

Organism: Mus musculus
Source: miEAA, GO Annotations indirect mature

microRNAs (1):
- mmu-miR-362-5p
